sensitive to oxaliplatin
Schizosaccharomyces pombe, PomBase single-locus phenotype annotations

A phenotype observed in the vegetative growth phase of the life cycle in which cells show increased sensitivity to oxaliplatin. Cells stop growing (and may die) at a concentration of oxaliplatin that allows wild type cells to grow.

Identifier: FYPO:0002345
Synonyms: hypersensitive to oxaliplatin; sensitive to oxaliplatin during vegetative growth
Parent terms: is a sensitive to DNA damaging agents

Genes whose perturbation gives this phenotype (16):
- hus1 (checkpoint clamp complex protein Hus1): hus1delta (deletion, cell growth assay) PMID:23677513
- rad1 (checkpoint clamp complex protein Rad1): rad1-1 (unknown, Not assayed or wild type, cell growth assay) PMID:9658208; rad19-M9 (unknown, Not assayed or wild type, cell growth assay) PMID:9658208
- rad13 (DNA repair nuclease Rad13): rad13-A (unknown, Not assayed or wild type, cell growth assay) PMID:9658208
- rad15 (transcription factor TFIIH complex subunit Rad15): rad5-158 (unknown, Not assayed or wild type, cell growth assay) PMID:9658208
- rad16 (DNA repair endonuclease XPF): rad10-198 (nucleotide_mutation, Not assayed or wild type, cell growth assay) PMID:9658208; rad20-M25 (nucleotide_mutation, Not assayed or wild type, cell growth assay) PMID:9658208; rad16-U (partial_amino_acid_deletion, Not assayed or wild type, cell growth assay) PMID:9658208
- rad17 (RFC-like checkpoint protein Rad17): rad17-W (unknown, Not assayed or wild type, cell growth assay) PMID:9658208
- rad21 (mitotic cohesin complex non-SMC subunit Rad21): rad21-45 (amino_acid_mutation, Not assayed or wild type, cell growth assay) PMID:9658208
- rad3 (ATR checkpoint kinase Rad3): rad3-136 (unknown, Not assayed or wild type, cell growth assay) PMID:9658208
- rad4 (BRCT domain protein Rad4): rad4-138 (unknown, Not assayed or wild type, cell growth assay) PMID:9658208
- rad52 (DNA recombination mediator Rad52 (previously Rad22)): rad22-67 (unknown, Not assayed or wild type, cell growth assay) PMID:9658208
- rad8 (ATP-dependent chromatin remodeller/ubiquitin-protein ligase E3 Rad8): rad8-190 (unknown, Not assayed or wild type, cell growth assay) PMID:9658208
- rad9 (checkpoint clamp complex protein Rad9): rad9-192 (unknown, Not assayed or wild type, cell growth assay) PMID:9658208; rad9delta (deletion, cell growth assay) PMID:23677513
- rhp6 (ubiquitin-conjugating enzyme E2 2): rad6-165 (unknown, Not assayed or wild type, cell growth assay) PMID:9658208
- rqh1 (RecQ type DNA helicase Rqh1): rad12-502 (amino_acid_mutation, Not assayed or wild type, cell growth assay) PMID:9658208
- smc6 (Smc5-6 complex SMC P-loop ATPase subunit Smc6): rad18-X (unknown, Not assayed or wild type, cell growth assay) PMID:9658208
- ssb1 (DNA replication factor A subunit Ssb1): rad11- (unknown, Not assayed or wild type, cell growth assay) PMID:9658208
